Phenotype: muscle cell of abdominal 2 dorsal acute muscle 1
Species: Drosophila melanogaster
Database: FlyBase phenotype annotations (phenotypic class, or the anatomical structure affected)
Description: Any muscle cell (FBbt:00005074) that is part of some abdominal 2 dorsal acute muscle 1 (FBbt:00058504).
Identifier: FBbt:00000685
Synonyms: A2 DA1 cell
Parent terms: is a muscle cell of A1-7 dorsal acute muscle 1; is a abdominal 2 dorsal acute muscle cell; part of abdominal 2 dorsal acute muscle 1

Genes whose perturbation gives this phenotype (10):
- Egfr (Epidermal growth factor receptor): Egfr<f1> PMID:9570772
- eve (even skipped): eve<1> PMID:10375513
- htl (heartless): htl<80> PMID:9187139
- insc (inscuteable): insc<P49> PMID:9450926
- N (Notch): N<icd.hs> PMID:9739121
- numb (numb): numb<1> PMID:9450926; numb<1> PMID:9428422; numb<2> PMID:10375513; 4 more
- rho (rhomboid): rho<7M43> PMID:9570772
- spi (spitz): spi<1> PMID:10375513; spi<1> PMID:9570772
- vn (vein): vn<10567> (precursor) PMID:10349622; vn<L6> (precursor) PMID:10349622
- wg (wingless): wg<l-12> PMID:9621428
